Organism: Homo sapiens
Source: TransmiR v3, ChIP-seq

Level 1: binding at a predicted promoter (44):
hsa-mir-6724-1, hsa-mir-3180-1, hsa-mir-8086, hsa-mir-3188, hsa-mir-10398, hsa-mir-12119, hsa-mir-10396a, hsa-mir-6770-2, hsa-mir-3648-2, hsa-mir-6083, hsa-mir-6801, hsa-mir-6859-2, hsa-mir-8071-1, hsa-mir-548h-2, hsa-mir-21, hsa-mir-661, hsa-mir-4440, hsa-mir-3664, hsa-mir-629, hsa-mir-12136, hsa-mir-6751, hsa-mir-10401, hsa-mir-5002, hsa-mir-7112, hsa-mir-3650,
hsa-mir-3180-3, hsa-mir-6761, hsa-mir-6859-4, hsa-mir-4292, hsa-mir-6724-2, hsa-mir-4525, hsa-mir-6505, hsa-mir-647, hsa-mir-6724-3, hsa-mir-3914-1, hsa-mir-2467, hsa-mir-4477a, hsa-mir-4441, hsa-mir-3180-2, hsa-mir-92b, hsa-mir-4687, hsa-mir-3648-1, hsa-mir-1914, hsa-mir-6511a-2

Level 2: binding at a promoter supported by high-throughput data (30):
hsa-mir-3198-1 hsa-mir-6770-1 hsa-mir-6759 hsa-mir-548p hsa-mir-4485 hsa-mir-499a hsa-mir-6803 hsa-mir-1909 hsa-mir-135b hsa-mir-6125 hsa-mir-6848 hsa-mir-3130-2 hsa-mir-4458 hsa-mir-320b-2 hsa-mir-4651 hsa-mir-6871 hsa-mir-6770-3 hsa-mir-1278 hsa-mir-3192 hsa-mir-30d hsa-mir-6511a-1 hsa-mir-590 hsa-mir-6802 hsa-mir-4641 hsa-mir-324
hsa-mir-210 hsa-mir-548d-1 hsa-mir-6804 hsa-mir-6798 hsa-mir-30b

Transcription factor: PAX8 (paired box 8)
